Organism: Homo sapiens
Source: Enrichr library ARCHS4 TFs Coexp
Set type: genes whose expression correlates most with the named gene across public RNA-seq samples
Resource: http://amp.pharm.mssm.edu/archs4

Genes (299):
ASB3, CSPG4P12, UBA6, STXBP4, ZC2HC1A, PARGP1, RAB2A, ZNF518A, CBR4, HSDL1, HDAC2, SCAI, SOX11, ANKEF1, LRRC7, KIF21A, MFAP3, RAB18, NDUFA5, SLC35A3, PPIP5K2, ODF2L, ACTR6, ZNF518B, CEP290,
ATF7IP, LRRC40, ANKRD12, TCF12, ZNF37BP, SMARCAD1, ACVR2B, ZNF708, MTRNR2L12, UBE2D3, CCDC144A, YWHAQ, ZBED5, MTMR7, ZNF292, ZNF738, CCDC14, UBE2D1, NHLRC2, TUBA1A, MAGI2, RIMKLB, WASF1, VEZT, GPBP1,
ASTN2, ORC4, SUPT20H, ANKRD46, SNAPC3, EIF4E, PJA1, CALM2, ANKRD36, CEP97, WSB1, ELAVL4, SPAG16, ERCC6L2, SBNO1, GET1, NOVA1, GNG2, SLC16A14, CHD7, CD200, NHSL1, INTU, CTC-338M12.13, FSIP2,
UBXN7, MBD5, ARMH4, MAP1B, ZNF606, VN1R76P, CXADR, ZUP1, ZNF264, UBE3A, SRP14, FAM171B, JAKMIP2, FAM161A, PNMA2, ZBED11, MIPOL1, BTF3L4, MARCHF6, ANKRD36B, NOPCHAP1, EXOC5, ARB2A, BAZ2B, AASDHPPT,
LINS1, APC, ZNF382, CRMP1, ZNF626, EFHC1, FBXO16, TRIP11, STMN1, ZNF43, ATL1, CCDC88A, SPATA6L, MYEF2, ZNF91, REV3L, MTMR9, RUNX1T1, XPR1, CNOT7, LMO3, C18orf32, MORF4L1, RP11-17M15.2, FRYL,
DYNAP, GNAI3, KIAA0408, LCOR, ZNF678, TUBB3, LIN7C, NKX2-1, ACVR2A, PTBP2, ZNF253, TMEM236, ZNF100, NRCAM, ANKRD36C, CFL1P1, KIDINS220, EIF1B, TTC3, TBCK, CEP15, ZNF780A, TIA1, ETNK1, FSD1L,
PGAP1, RGS17, ZDHHC17, HSF2, CEP95, RSPRY1, NSD3, CYP51A1, UBXN2B, SCN3A, CEP170, DAAM1, DDHD1, MAPK8, ZNF138, MARK1, SHPRH, SETBP1, NAP1L3, BMS1P1, NEK1, CSRNP3, FNBP1L, TRAPPC3L, CNTN4,
CERS5, C9orf72, RP11-453N18.1, ATAD1, CBX5, PYGO1, ZNF254, ZNF799, KANSL1L, IFT70A, ZNF791, MPHOSPH9, LRRTM4, ASXL3, RFX3, DZIP3, DNAAF2, RANBP17, CLASP2, FBXO21, TMSB15A, ACTR10, CNTNAP2, ST18, RAB1A,
RP11-749H20.3, GDAP1, MORF4L2, ASAH2, RPGRIP1L, ZNF117, ZNF730, MACROH2A2, ZNF770, NME7, SHOC2, KRABD5, FER, AL365202.1, TCEAL7, TRIM2, STAU2, RPAP2, CFAP69, BRWD1, ZNF714, RO60, LRFN5, FBXL2, EFCAB7,
EGFEM1P, PCNX4, ZBTB37, NREP, KBTBD6, USP33, PTPRD, PCDHB2, ATRX, MBIP, SRP9, EPM2AIP1, SLC36A4, TP53BP1, PHYHIPL, ZNF260, AKAP9, TIGD1, KLHL9, TUBB2B, LRRC49, TRIM36, ZNF37A, ZNF141, GSTA4,
SOX4, KLHL7, HSBP1, KMT2E, SANBR, TMEM106B, SCOC, TMEM184C, UBE2E3, MAP2, ZNF644, NOL4, PIK3R3, MARCKS, CCNJ, ZFP82, EPB41L5, NBEA, SMARCA5, CCDC90B, BEX1, MLLT11, MRPL42, HECTD2, TEX9,
FZD3, ANAPC13, ERV3-1, PPP1R9A, ATAT1, CCNH, UGGT2, N4BP2L2, ATP9B, RRAGB, SOX6, LDHAL6CP, ZNF84, SRD5A1, ZDHHC15, CASP8AP2, IFT81, RUFY2, ZNF451, HNRNPH2, N4BP2, FRK, DPYSL2, RCN2

Set: LCORL human tf ARCHS4 coexpression
